Compound: 20-Norcrotalanan-11,15-dione, 14,19-dihydro-12,13-dihydroxy-, (13.alpha.,14.alpha.)-
Species: Homo sapiens
Database: DSigDB
Evidence: PubChem bioassay activity

Targets (4):
- NR0B1 (nuclear receptor subfamily 0 group B member 1)
- TDP1 (tyrosyl-DNA phosphodiesterase 1): Potency 5.8048 uM
- CFTR (CF transmembrane conductance regulator)
- GOPC (golgi associated PDZ and coiled-coil motif containing)
